Organism: Canis lupus familiaris
Source: Gene Ontology annotations
Aspect: biological process
Evidence codes: IEA electronic annotation

Genes annotated directly (1):
- APOE (apolipoprotein E): involved in, IEA

Further genes annotated to more specific terms (1):
- STARD4 (StAR related lipid transfer domain containing 4)

GO term: lipid transport involved in lipid storage
The directed movement of lipids into cells that is part of their accumulation and maintenance.
Identifier: GO:0010877
Parent terms: is a lipid transport; part of lipid storage
Child terms with annotated genes: cholesterol transport involved in cholesterol storage (1)
